Gene list: Atrioventricular Block
Species: Homo sapiens
Database: Enrichr library DisGeNET
Set type: genes associated with a disease
Resource: https://www.disgenet.org

Genes (32):
- AGXT (alanine--glyoxylate aminotransferase)
- APRT (adenine phosphoribosyltransferase)
- ARFGEF1 (ARF guanine nucleotide exchange factor 1)
- ARID2 (AT-rich interaction domain 2)
- ARSD (arylsulfatase D)
- CAV1 (caveolin 1)
- CUX1 (cut like homeobox 1)
- DES (desmin)
- EMD (emerin)
- GLA (galactosidase alpha)
- GNAI2 (G protein subunit alpha i2)
- GPX4 (glutathione peroxidase 4)
- HCN4 (hyperpolarization activated cyclic nucleotide gated potassium channel 4)
- KCNH2 (potassium voltage-gated channel subfamily H member 2)
- KCNJ5 (potassium inwardly rectifying channel subfamily J member 5)
- KCNQ1 (potassium voltage-gated channel subfamily Q member 1)
- LMNA (lamin A/C)
- MTM1 (myotubularin 1)
- NKX2-5 (NK2 homeobox 5)
- PITX2 (paired like homeodomain 2)
- PKD2 (polycystin 2, transient receptor potential cation channel)
- PRKAG2 (protein kinase AMP-activated non-catalytic subunit gamma 2)
- SCN10A (sodium voltage-gated channel alpha subunit 10)
- SCN4B (sodium voltage-gated channel beta subunit 4)
- SCN5A (sodium voltage-gated channel alpha subunit 5)
- SLC25A20 (solute carrier family 25 member 20)
- SSB (small RNA binding exonuclease protection factor La)
- TBX3 (T-box transcription factor 3)
- TBX5 (T-box transcription factor 5)
- TDP2 (tyrosyl-DNA phosphodiesterase 2)
- TRIM21 (tripartite motif containing 21)
- TTR (transthyretin)
